Gene set: ghrh
Organism: Homo sapiens
Source: Harmonizome dataset GeneRIF Biological Term Annotations
Set type: biological term
Association: gene-biological term associations from literature-supported statements describing functions of genes
Measurement: association by literature curation
growth hormone releasing hormone. The protein encoded by this gene belongs to the glucagon family and is a preproprotein that is produced in the hypothalamus. The preproprotein is cleaved to form a 44 aa factor, also called somatocrinin, that acts to stimulate growth hormone release from the pituitary. Variant receptors for somatocrinin have been found in several types of tumors, and antagonists of these receptors can inhibit the growth of the tumors. Defects in this gene are a cause of dwarfism, while hypersecretion of the encoded protein is a cause of gigantism. [provided by RefSeq, Jul 2008] (NCBI Entrez Gene Database, 2691)

Genes (17):
CORT, GNAS, NPY, GHRHR, AKT1, CDKN1A, GHRH, CHGA, SST, STAT3, GHRL, IL17A, GH1, IGF1, EGFR, GHSR, VEGFA
